GO term: Rab geranylgeranyltransferase activity
Species: Candida tropicalis MYA-3404
Database: Gene Ontology annotations
Description: Catalysis of the reaction: 2 geranylgeranyl diphosphate + protein-cysteine = 2 S-geranylgeranyl-protein + 2 diphosphate. This reaction is the formation of two thioether linkages between the C-1 atom of the geranylgeranyl groups and two cysteine residues within the terminal sequence motifs XXCC, XCXC or CCXX. Known substrates include Ras-related GTPases of a single family and the Rab family.
Identifier: GO:0004663
Synonyms: geranylgeranyl-diphosphate,geranylgeranyl-diphosphate:protein-cysteine geranyltransferase activity; GGTase-II activity; GGTaseII activity; protein geranylgeranyltransferase type II activity; Rab-protein geranylgeranyltransferase activity; RabGGTase activity
Parent terms: is a protein geranylgeranyltransferase activity
Aspect: molecular function
Evidence codes: IEA electronic annotation

Genes annotated directly (1):
- BET2 (Rab geranylgeranyltransferase): enables, IEA
